Gene list: Nicotinate metabolism
Species: Homo sapiens
Database: Harmonizome dataset Reactome Pathways 2024
Link: https://reactome.org/PathwayBrowser/#/R-HSA-196807
Set type: pathway
Association: protein-pathway associations from curated pathways
Measurement: association by literature curation

Genes (31):
CD38, CYP8B1, NADK, NAPRT, NT5E, SLC22A13, BST1, RNLS, NMRK2, PARP6, NAXE, PARP10, PARP16, SLC5A8, NNMT, PTGIS, PARP8, QPRT, NAMPT, NMRK1, NAXD, NMNAT2, PARP9, NADK2, PARP4,
PARP14, NMNAT1, NMNAT3, NUDT12, PTGS2, NADSYN1
